Organism: Homo sapiens
Source: Gene Ontology annotations
Aspect: biological process
Evidence codes: TAS traceable author statement

Genes annotated directly (2):
- SLC6A8 (solute carrier family 6 member 8): involved in, TAS
- GAMT (guanidinoacetate N-methyltransferase): involved in, TAS

Further genes annotated to more specific terms (1):
GATM

GO term: creatine metabolic process
The chemical reactions and pathways involving creatine (N-(aminoiminomethyl)-N-methylglycine), a compound synthesized from the amino acids arginine, glycine, and methionine that occurs in muscle.
Identifier: GO:0006600
Synonyms: creatine metabolism
Parent terms: is a modified amino acid metabolic process; is a monocarboxylic acid metabolic process
Child terms with annotated genes: creatine biosynthetic process (2)
